# nuclear membrane organization

Organism: Aspergillus nidulans FGSC A4
Source: Gene Ontology annotations
Aspect: biological process
Evidence codes: IBA biological aspect of ancestor; IEA electronic annotation

A process that is carried out at the cellular level which results in the assembly, arrangement of constituent parts, or disassembly of the nuclear inner or outer membrane.

Genes annotated directly (3):
- ANIA_00802 (phosphatidate phosphatase PAH1): involved in, IEA
- ANIA_03910 (putative sister chromatid separation protein (Src1)): involved in, IBA
- ANIA_06689 (uncharacterized protein): involved in, IBA

Further genes annotated to more specific terms (8):
ANIA_01365, ANIA_01771, ANIA_04778, ANIA_05632, ANIA_05735, ANIA_07310, skpA, snf7

Identifier: GO:0071763
Synonyms: nuclear membrane organisation
Parent terms: is a membrane organization; part of nuclear envelope organization
Child terms with annotated genes: nuclear membrane fusion (1); nuclear membrane reassembly (4); nuclear inner membrane organization (1); nuclear membrane biogenesis (2)
